Organism: Homo sapiens
Source: Harmonizome dataset GeneRIF Biological Term Annotations
Set type: biological term
Association: gene-biological term associations from literature-supported statements describing functions of genes
Measurement: association by literature curation

Genes (49):
- ANGPT2 (angiopoietin 2)
- BCL2 (BCL2 apoptosis regulator)
- BRCA1 (BRCA1 DNA repair associated)
- CASP8 (caspase 8)
- CCND1 (cyclin D1)
- CDC42 (cell division cycle 42)
- CDKN1C (cyclin dependent kinase inhibitor 1C)
- CDKN3 (cyclin dependent kinase inhibitor 3)
- CFLAR (CASP8 and FADD like apoptosis regulator)
- CHUK (component of inhibitor of nuclear factor kappa B kinase complex)
- CTSD (cathepsin D)
- DSC3 (desmocollin 3)
- ESR1 (estrogen receptor 1)
- ETS1 (ETS proto-oncogene 1, transcription factor)
- F2R (coagulation factor II thrombin receptor)
- FGF2 (fibroblast growth factor 2)
- HDAC1 (histone deacetylase 1)
- HPN (hepsin)
- HSPA5 (heat shock protein family A (Hsp70) member 5)
- IGFBP3 (insulin like growth factor binding protein 3)
- IKBKB (inhibitor of nuclear factor kappa B kinase subunit beta)
- IL6 (interleukin 6)
- IL6R (interleukin 6 receptor)
- IRF6 (interferon regulatory factor 6)
- ITGB1 (integrin subunit beta 1)
- MBD2 (methyl-CpG binding domain protein 2)
- MCM2 (minichromosome maintenance complex component 2)
- MIR221 (microRNA 221)
- MIR224 (microRNA 224)
- MYOCD (myocardin)
- PLAU (plasminogen activator, urokinase)
- PLAUR (plasminogen activator, urokinase receptor)
- PRSS21 (serine protease 21)
- PTEN (phosphatase and tensin homolog)
- PTGS2 (prostaglandin-endoperoxide synthase 2)
- PYHIN1 (pyrin and HIN domain family member 1)
- RAC1 (Rac family small GTPase 1)
- RELB (RELB proto-oncogene, NF-kB subunit)
- RHOA (ras homolog family member A)
- SCGB2A2 (secretoglobin family 2A member 2)
- SELE (selectin E)
- SELP (selectin P)
- SERPINB5 (serpin family B member 5)
- SERPINE1 (serpin family E member 1)
- TERT (telomerase reverse transcriptase)
- TNFRSF11A (TNF receptor superfamily member 11a)
- TP53 (tumor protein p53)
- TP63 (tumor protein p63)
- VEGFA (vascular endothelial growth factor A)

Gene set: maspin
